Organism: Rattus norvegicus
Source: Alliance of Genome Resources disease annotations
Evidence codes: IEA electronic annotation

Associated genes (10):
- Akap12 (A-kinase anchoring protein 12): implicated via orthology, IEA based on AKAP12 (Hsa)
- Arhgap26 (Rho GTPase activating protein 26): implicated via orthology, IEA based on ARHGAP26 (Hsa)
- Cbl (Cbl proto-oncogene): implicated via orthology, IEA based on CBL (Hsa)
- Csf2 (colony stimulating factor 2): implicated via orthology, IEA based on CSF2 (Hsa)
- Flt3 (Fms related receptor tyrosine kinase 3): implicated via orthology, IEA based on Flt3 (Mmu)
- Jak3 (Janus kinase 3): implicated via orthology, IEA based on JAK3 (Hsa)
- Kras (KRAS proto-oncogene, GTPase): implicated via orthology, IEA based on Kras (Mmu)
- Nf1 (neurofibromin 1): implicated via orthology, IEA based on NF1 (Hsa), Nf1 (Mmu)
- Ptpn11 (protein tyrosine phosphatase, non-receptor type 11): implicated via orthology, IEA based on PTPN11 (Hsa), Ptpn11 (Mmu), csw (Dme)
- Ptpn6 (protein tyrosine phosphatase, non-receptor type 6): implicated via orthology, IEA based on csw (Dme)

Disease: juvenile myelomonocytic leukemia
A myelodysplastic/myeloproliferative neoplasm that is characterized by the uncontrolled growth of monocytes.
Identifier: DOID:0050458
Synonyms: JMML; juvenile chronic myelogenous leukemia; juvenile myelomonocytic leukemias
Parent terms: is a myelodysplastic/myeloproliferative neoplasm; is a myeloid leukemia
